Relations of Homo sapiens ANKRD10 in MSigDB transcription factor motif sets, through Pathway Commons

ANKRD10 has its expression controlled by LEF1.